Phenotype: abnormal tricarboxylic acid cycle
Species: Mus musculus
Database: Mouse Genome Informatics, Mammalian Phenotype annotations of single-gene genotypes
Description: any anomaly in the universal metabolic pathway in which the acetyl group of acetyl coenzyme A is effectively oxidized to two CO2 and four pairs of electrons are transferred to coenzymes; the acetyl group combines with oxaloacetate to form citrate, which undergoes successive transformations to isocitrate, 2-oxoglutarate, succinyl-CoA, succinate, fumarate, malate, and oxaloacetate again, thus completing the cycle
Identifier: MP:0010958
Synonyms: abnormal citric acid cycle; abnormal Krebs cycle; abnormal TCA cycle
Parent terms: is a abnormal mitochondrial physiology; is a abnormal aerobic respiration

Genes whose perturbation gives this phenotype (12):
- Ak1 (adenylate kinase 1): Ak1<tm1Bew>/Ak1<tm1Bew> PMID:11101510
- Cltrn (collectrin, amino acid transport regulator): Cltrn<tm1Thu>/Y PMID:19246514
- Cluh (clustered mitochondria homolog): Cluh<tm1.2Eir>/Cluh<tm1.2Eir> PMID:28188211
- Csl (citrate synthase like): Csl<tm1(KOMP)Vlcg>/Csl<tm1(KOMP)Vlcg> PMID:31857692
- Gpt2 (glutamic pyruvate transaminase (alanine aminotransferase) 2): Gpt2<tm1a(KOMP)Wtsi>/Gpt2<tm1a(KOMP)Wtsi> PMID:27601654
- Mldhr: Mldhr<em1Zhgn>/Mldhr<em1Zhgn> PMID:33406399
- Mmut (methylmalonyl-Coenzyme A mutase): Mmut<tm1Cpv>/Mmut<tm1Cpv> PMID:19088183
- Mterf2 (mitochondrial transcription termination factor 2): Mterf2<Gt(OST453159)Lex>/Mterf2<Gt(OST453159)Lex> PMID:19490905
- Park7 (Parkinson disease (autosomal recessive, early onset) 7): Park7<tm1Tmd>/Park7<tm1Tmd> PMID:17766438
- Pdx1 (pancreatic and duodenal homeobox 1): Pdx1<tm2Cvw>/Pdx1<+> PMID:11781323
- Slc41a1 (solute carrier family 41, member 1): Slc41a1<tm1.1Geno>/Slc41a1<tm1.1Geno> PMID:33153064
- Sod2 (superoxide dismutase 2, mitochondrial): Sod2<tm1Cje>/Sod2<tm1Cje> PMID:7493016; Sod2<tm1Cje>/Sod2<tm1Cje> PMID:11677043; Sod2<tm1Cje>/Sod2<+> PMID:11677043
